Caenorhabditis briggsae: curated Gene Ontology annotations (part 1 of 2)
Source: UniProt-GOA
Evidence codes: IDA direct assay; IGI genetic interaction; IMP mutant phenotype; IPI physical interaction; ISS sequence or structural similarity; ND no data; TAS traceable author statement

2 iron, 2 sulfur cluster binding (molecular function, GO:0051537)
- sdhb-1 (Succinate dehydrogenase [ubiquinone] iron-sulfur subunit, mitochondrial): enables, ISS

2-oxoglutarate-dependent dioxygenase activity (molecular function, GO:0016706)
- jmjc-1 (Bifunctional lysine-specific demethylase and histidyl-hydroxylase NO66): enables, ISS

3 iron, 4 sulfur cluster binding (molecular function, GO:0051538)
- sdhb-1: enables, ISS

3'-5' DNA helicase activity (molecular function, GO:0043138)
- CBG24191 (Putative ATP-dependent DNA helicase Q1): enables, ISS

4 iron, 4 sulfur cluster binding (molecular function, GO:0051539)
- sdhb-1: enables, ISS

4-hydroxyphenylpyruvate dioxygenase activity (molecular function, GO:0003868)
- hpd-1 (4-hydroxyphenylpyruvate dioxygenase): enables, ISS

5'-3' exonuclease activity (molecular function, GO:0008409)
- xrn-2 (5'-3' exoribonuclease 2 homolog): enables, ISS

AMPylase activity (molecular function, GO:0070733)
- fic-1 (Protein adenylyltransferase fic-1): enables, ISS

ATP binding (molecular function, GO:0005524)
- rtel-1 (Regulator of telomere elongation helicase 1 homolog): enables, ISS

ATP hydrolysis activity (molecular function, GO:0016887)
- mcm-6 (DNA replication licensing factor mcm-6): enables, ISS
- CBG24191: enables, ISS

D-amino-acid oxidase activity (molecular function, GO:0003884)
- daao-1 (D-amino-acid oxidase): enables, ISS

D-aspartate oxidase activity (molecular function, GO:0008445)
- ddo-2 (D-aspartate oxidase 2): enables, ISS

D-glutamate oxidase activity (molecular function, GO:0047821)
- ddo-2: enables, ISS

DEAD/H-box RNA helicase binding (molecular function, GO:0017151)
- mep-1 (MOG interacting and ectopic P-granules protein 1): enables, ISS

DNA binding (molecular function, GO:0003677)
- aha-1 (Protein CBR-AHA-1): enables, ISS
- CBG06022 (ATP-dependent RNA helicase SUV3 homolog, mitochondrial): enables, ISS

DNA helicase activity (molecular function, GO:0003678)
- mcm-6: contributes to, ISS
- rtel-1: enables, ISS
- CBG06022: enables, ISS

DNA-binding transcription factor activity (molecular function, GO:0003700)
- cep-1 (Transcription factor cep-1): enables, ISS

FAD binding (molecular function, GO:0071949)
- ddo-2: enables, ISS

FAD diphosphatase activity (molecular function, GO:0047884)
- flad-1 (Bifunctional FAD diphosphatase/FAD synthase): enables, ISS

FMN adenylyltransferase activity (molecular function, GO:0003919)
- flad-1: enables, ISS

GTPase activating protein binding (molecular function, GO:0032794)
- rme-6 (GTPase-activating protein and VPS9 domain-containing protein 1): enables, ISS

GTPase activator activity (molecular function, GO:0005096)
- syd-1 (Rho GTPase-activating protein syd-1): enables, ISS
- rrc-1 (GTPase-activating protein rrc-1): enables, ISS

GTPase activity (molecular function, GO:0003924)
- arf-1.2 (ADP-ribosylation factor 1-like 2): enables, ISS
- gfm-1 (Elongation factor G, mitochondrial): enables, ISS
- rab-18 (Ras-related protein Rab-18): enables, ISS
- rheb-1 (GTP-binding protein Rheb homolog 1): enables, ISS

N-acetyl-beta-glucosaminyl-derivative 4-beta-N-acetylgalactosaminyltransferase activity (molecular function, GO:0033842)
- bre-4 (Beta-1,4-N-acetylgalactosaminyltransferase bre-4): enables, ISS

NADH dehydrogenase (ubiquinone) activity (molecular function, GO:0008137)
- nduf-7 (Probable NADH dehydrogenase [ubiquinone] iron-sulfur protein 7, mitochondrial): enables, ISS

NADH pyrophosphatase activity (molecular function, GO:0035529)
- flad-1: enables, ISS

O-phosphoseryl-tRNA(Sec) selenium transferase activity (molecular function, GO:0098621)
- secs-1 (O-phosphoseryl-tRNA(Sec) selenium transferase): enables, ISS

RNA binding (molecular function, GO:0003723)
- CBG12234 (mRNA cap guanine-N(7) methyltransferase): enables, ISS

RNA lariat debranching enzyme activity (molecular function, GO:0008419)
- dbr-1 (Lariat debranching enzyme): enables, ISS

RNA polymerase I core promoter sequence-specific DNA binding (molecular function, GO:0001164)
- CBG15174 (TATA box-binding protein-associated factor RNA polymerase I subunit B): enables, ISS

RNA polymerase II CTD heptapeptide repeat kinase activity (molecular function, GO:0008353)
- cdk-1 (Cyclin-dependent kinase 1): enables, ISS

U6 snRNA (adenine(43)-N6)-methyltransferase activity (molecular function, GO:0120048)
- mett-10 (U6 small nuclear RNA (adenine-(43)-N(6))-methyltransferase): enables, ISS

acetylcholine-gated monoatomic cation-selective channel activity (molecular function, GO:0022848)
- eat-2 (Neuronal acetylcholine receptor subunit eat-2): enables, ISS

actin filament binding (molecular function, GO:0051015)
- lev-11 (Levamisole resistant protein 11): enables, ISS

beta-N-acetylhexosaminidase activity (molecular function, GO:0004563)
- hex-1 (Beta-hexosaminidase A): enables, ISS

blue light photoreceptor activity (molecular function, GO:0009882)
- lite-1 (Protein CBR-LITE-1): enables, ISS

chitin binding (molecular function, GO:0008061)
- cpg-2.2 (Chondroitin proteoglycan 2): enables, ISS
- cpg-1 (Chondroitin proteoglycan 1): enables, ISS

citrate synthase activity (molecular function, GO:0036440)
- cts-1 (Probable citrate synthase, mitochondrial): enables, ISS

cyclin-dependent protein serine/threonine kinase regulator activity (molecular function, GO:0016538)
- cye-1 (G1/S-specific cyclin-E): enables, ISS

cysteine-type deubiquitinase activity (molecular function, GO:0004843)
- atx-3 (Ataxin-3 homolog): enables, ISS
- math-33 (Ubiquitin carboxyl-terminal hydrolase 7): enables, ISS
- otub-1 (Ubiquitin thioesterase otubain-like): enables, ISS

cytochrome-c oxidase activity (molecular function, GO:0004129)
- cox-2 (Cytochrome c oxidase subunit 2): enables, ISS

cytoskeletal motor activity (molecular function, GO:0003774)
- CBG23416 (Myosin-3): enables, ISS

dihydropyrimidinase activity (molecular function, GO:0004157)
- dhp-2 (Dihydropyrimidinase 2): enables, ISS
- dhp-1 (Dihydropyrimidinase 1): enables, ISS

dihydropyrimidine dehydrogenase (NADP+) activity (molecular function, GO:0017113)
- dpyd-1 (Probable dihydropyrimidine dehydrogenase [NADP(+)]): enables, ISS

electron transfer activity (molecular function, GO:0009055)
- cyc-2.1 (Cytochrome c 2.1): enables, ISS

enzyme binding (molecular function, GO:0019899)
- ced-12 (Cell death abnormality protein 12): enables, ISS

gap junction channel activity (molecular function, GO:0005243)
- inx-19 (Innexin-19): enables, ISS

gap junction hemi-channel activity (molecular function, GO:0055077)
- inx-19: enables, ISS

glycine hydroxymethyltransferase activity (molecular function, GO:0004372)
- mel-32 (Serine hydroxymethyltransferase): enables, TAS PMID:10216251

glycine oxidase activity (molecular function, GO:0043799)
- daao-1: enables, ISS

guanyl-nucleotide exchange factor activity (molecular function, GO:0005085)
- rme-6: enables, ISS

guanylate cyclase activity (molecular function, GO:0004383)
- gcy-4 (Receptor-type guanylate cyclase gcy-4): enables, ISS
- gcy-19 (Receptor-type guanylate cyclase gcy-19): enables, ISS

heme binding (molecular function, GO:0020037)
- mev-1 (Succinate dehydrogenase cytochrome b560 subunit, mitochondrial): enables, ISS
- sdhd-1 (Putative succinate dehydrogenase [ubiquinone] cytochrome b small subunit, mitochondrial): enables, ISS

histone H3K36 demethylase activity (molecular function, GO:0051864)
- jmjc-1: enables, ISS

histone H3K4me/H3K4me2/H3K4me3 demethylase activity (molecular function, GO:0034647)
- jmjc-1: enables, ISS

histone H4K20me methyltransferase activity (molecular function, GO:0140941)
- set-4 (Histone-lysine N-methyltransferase Suv4-20): enables, ISS

histone deacetylase binding (molecular function, GO:0042826)
- mep-1: enables, ISS
- lin-53 (Probable histone-binding protein lin-53): enables, ISS

hydrolase activity (molecular function, GO:0016787)
- figl-1 (Fidgetin-like protein 1): enables, ISS

hydroxyacid-oxoacid transhydrogenase activity (molecular function, GO:0047988)
- hphd-1 (Hydroxyacid-oxoacid transhydrogenase, mitochondrial): enables, ISS

iron ion binding (molecular function, GO:0005506)
- jmjc-1: enables, ISS

iron-sulfur cluster binding (molecular function, GO:0051536)
- nubp-1 (Cytosolic Fe-S cluster assembly factor NUBP1 homolog): enables, ISS

kynurenine 3-monooxygenase activity (molecular function, GO:0004502)
- kmo-1 (Kynurenine 3-monooxygenase): enables, ISS

mRNA 5'-cap (guanine-N7-)-methyltransferase activity (molecular function, GO:0004482)
- CBG12234: enables, ISS

mRNA m(6)A methyltransferase activity (molecular function, GO:0001734)
- mett-10: enables, ISS

magnesium ion binding (molecular function, GO:0000287)
- figl-1: enables, ISS

mannose-1-phosphate guanylyltransferase (GTP) activity (molecular function, GO:0004475)
- CBG06266 (Mannose-1-phosphate guanylyltransferase catalytic subunit beta): enables, ISS

metallocarboxypeptidase activity (molecular function, GO:0004181)
- gcp-2.1 (Glutamate carboxypeptidase 2 homolog): enables, ISS

methyltransferase cap1 activity (molecular function, GO:0004483)
- CBG20907 (Inactive cap-specific mRNA (nucleoside-2'-O-)-methyltransferase 1B): enables, ISS
- CBG20906 (Cap-specific mRNA (nucleoside-2'-O-)-methyltransferase 1A): enables, ISS

microtubule binding (molecular function, GO:0008017)
- ska-1 (SKA complex subunit 1): enables, ISS
- knl-1 (Outer kinetochore KNL1 complex subunit knl-1): enables, ISS

molecular_function (molecular function, GO:0003674)
- lin-14 (Protein lin-14): enables, ND
- bca-1 (Beta carbonic anhydrase 1): enables, ND
- eif-3.G.1 (Eukaryotic translation initiation factor 3 subunit G): enables, ND
- glb-1 (Globin-like protein): enables, ND

molybdenum cofactor sulfurtransferase activity (molecular function, GO:0008265)
- mocs-1 (Molybdenum cofactor sulfurase): enables, ISS

molybdopterin synthase activity (molecular function, GO:0030366)
- CBG26118 (Molybdopterin synthase sulfur carrier subunit): contributes to, ISS

molybdopterin-synthase sulfurtransferase activity (molecular function, GO:0061604)
- moc-3 (Adenylyltransferase and sulfurtransferase MOCS3): enables, ISS

nuclear receptor binding (molecular function, GO:0016922)
- wrm-1 (Armadillo repeat-containing protein wrm-1): enables, ISS

oxoglutarate dehydrogenase (succinyl-transferring) activity (molecular function, GO:0004591)
- ogdh-1 (2-oxoglutarate dehydrogenase, mitochondrial): enables, ISS

palmitoleoyltransferase activity (molecular function, GO:1990698)
- mom-1 (Protein-serine O-palmitoleoyltransferase porcupine): enables, ISS

peptidyl-lysine 5-dioxygenase activity (molecular function, GO:0070815)
- psr-1 (Bifunctional arginine demethylase and lysyl-hydroxylase psr-1): enables, ISS

peptidyl-prolyl cis-trans isomerase activity (molecular function, GO:0003755)
- cyn-9 (Peptidyl-prolyl cis-trans isomerase 9): enables, ISS

phosphatidate cytidylyltransferase activity (molecular function, GO:0004605)
- CBG04116 (Phosphatidate cytidylyltransferase, mitochondrial): enables, ISS

phosphodiesterase I activity (molecular function, GO:0004528)
- fan-1 (Fanconi-associated nuclease 1 homolog): enables, ISS

phosphoprotein phosphatase activity (molecular function, GO:0004721)
- cnep-1 (CTD nuclear envelope phosphatase 1 homolog): enables, ISS

polynucleotide 5'-hydroxyl-kinase activity (molecular function, GO:0051731)
- nol-9 (Polynucleotide 5'-hydroxyl-kinase nol-9): enables, ISS

polyprenal reductase activity (molecular function, GO:0160198)
- CBG09584 (Polyprenal reductase): enables, ISS

proline-rich region binding (molecular function, GO:0070064)
- ced-12: enables, ISS

propionyl-CoA carboxylase activity (molecular function, GO:0004658)
- pcca-1 (Propionyl-CoA carboxylase alpha chain, mitochondrial): enables, ISS

protease binding (molecular function, GO:0002020)
- dct-1 (BNIP3 homolog): enables, ISS

protein binding (molecular function, GO:0005515)
- mep-1: enables, ISS
- tra-2 (Sex-determining transformer protein 2): enables, IPI with UniProtKB:Q17308 PMID:11250902; enables, IPI with UniProtKB:Q8I8U6 PMID:12477393
- fem-3 (Sex-determination protein fem-3): enables, IPI with UniProtKB:Q17307 PMID:12477393
- tra-1 (Sex-determining transformer protein 1): enables, IPI with UniProtKB:Q17307 PMID:11250902

protein domain specific binding (molecular function, GO:0019904)
- pkc-3 (Protein kinase C-like 3): enables, ISS

protein homodimerization activity (molecular function, GO:0042803)
- sod-1 (Superoxide dismutase [Cu-Zn]): enables, ISS
- cep-1: enables, ISS
- dct-1: enables, ISS

protein kinase binding (molecular function, GO:0019901)
- cks-1 (Cyclin-dependent kinases regulatory subunit): enables, ISS
- cdk-1: enables, ISS
- axl-1 (Axin-like protein 1): enables, ISS
- wrm-1: enables, ISS

protein serine kinase activity (molecular function, GO:0106310)
- sgk-1 (Serine/threonine-protein kinase sgk-1): enables, ISS
- vrk-1 (Serine/threonine-protein kinase VRK1): enables, ISS
- let-502 (Rho-associated protein kinase let-502): enables, ISS
- cmk-1 (Calcium/calmodulin-dependent protein kinase type 1): enables, ISS
- lin-45 (Raf homolog serine/threonine-protein kinase): enables, ISS
- cdk-1: enables, ISS
- kin-1 (cAMP-dependent protein kinase catalytic subunit): enables, ISS
- egl-4 (cGMP-dependent protein kinase egl-4): enables, ISS
- par-4 (Serine/threonine-protein kinase par-4): enables, ISS
- wee-1.3 (Membrane-associated tyrosine- and threonine-specific cdc2-inhibitory kinase wee-1.3): enables, ISS
- dkf-1 (Serine/threonine-protein kinase dkf-1): enables, ISS
- mbk-2 (Dual specificity tyrosine-phosphorylation-regulated kinase mbk-2): enables, ISS
- par-1 (Serine/threonine-protein kinase par-1): enables, ISS
- dkf-2 (Serine/threonine-protein kinase dkf-2): enables, ISS
- mbk-1 (Dual specificity tyrosine-phosphorylation-regulated kinase mbk-1): enables, ISS
- pkc-3: enables, ISS
- CBG14305 (cAMP-dependent protein kinase, catalytic subunit-like): enables, ISS
- cst-1 (Serine/threonine-protein kinase cst-1): enables, ISS
- mom-4 (Mitogen-activated protein kinase kinase kinase mom-4): enables, ISS
- sax-1 (Serine/threonine-protein kinase sax-1): enables, ISS
- unc-43 (Calcium/calmodulin-dependent protein kinase type II): enables, ISS
- lit-1 (Serine/threonine kinase NLK): enables, ISS
- kin-29 (Serine/threonine-protein kinase kin-29): enables, ISS
- dlk-1 (Mitogen-activated protein kinase kinase kinase dlk-1): enables, ISS

protein serine/threonine kinase activity (molecular function, GO:0004674)
- pkc-3: enables, ISS
- spk-1 (Serine/threonine-protein kinase spk-1): enables, ISS

protein serine/threonine phosphatase activity (molecular function, GO:0004722)
- gsp-2 (Serine/threonine-protein phosphatase PP1-beta): enables, ISS
- gsp-1 (Serine/threonine-protein phosphatase PP1-alpha): enables, ISS
- cnep-1: enables, ISS
- pgam-5 (Serine/threonine-protein phosphatase Pgam5, mitochondrial): enables, ISS
- pph-4.1 (Serine/threonine-protein phosphatase 4 catalytic subunit 1): enables, ISS

protein tyrosine kinase activity (molecular function, GO:0004713)
- mbk-2: enables, ISS
- mbk-1: enables, ISS

protein-containing complex binding (molecular function, GO:0044877)
- ced-12: enables, ISS
- ced-2 (Cell death abnormality protein 2): enables, ISS

protein-glutamic acid ligase activity (molecular function, GO:0070739)
- ttll-4 (Tubulin polyglutamylase ttll-4): enables, ISS

protein-glutamic acid ligase activity, initiating (molecular function, GO:0106437)
- ttll-4: enables, ISS

protein-tyrosine sulfotransferase activity (molecular function, GO:0008476)
- tpst-2 (Putative protein-tyrosine sulfotransferase): enables, ISS

pyridoxal phosphate binding (molecular function, GO:0030170)
- mel-32: enables, TAS PMID:10216251

ribonuclease III activity (molecular function, GO:0004525)
- drsh-1 (Ribonuclease 3): enables, ISS

sequence-specific DNA binding (molecular function, GO:0043565)
- cep-1: enables, ISS
- aha-1: enables, ISS

single-stranded DNA binding (molecular function, GO:0003697)
- rpa-1 (Probable replication factor A 73 kDa subunit): enables, ISS
- mcm-6: contributes to, ISS

structural constituent of ribosome (molecular function, GO:0003735)
- mrps-7 (Small ribosomal subunit protein uS7m): enables, ISS
- mrps-24 (Small ribosomal subunit protein uS3m): enables, ISS
- mrpl-51 (Large ribosomal subunit protein mL51): enables, ISS

sugar transmembrane transporter activity (molecular function, GO:0051119)
- swt-1 (Sugar transporter SWEET1): enables, ISS

superoxide dismutase activity (molecular function, GO:0004784)
- sod-1: enables, ISS

tRNA binding (molecular function, GO:0000049)
- tut-1 (Cytoplasmic tRNA 2-thiolation protein 1): enables, ISS

tRNA uridine(34) acetyltransferase activity (molecular function, GO:0106261)
- elpc-3 (Elongator complex protein 3): enables, ISS

tau-protein kinase activity (molecular function, GO:0050321)
- gsk-3 (Glycogen synthase kinase-3): enables, ISS

translation elongation factor activity (molecular function, GO:0003746)
- gfm-1: enables, ISS

translation initiation factor activity (molecular function, GO:0003743)
- eif-3.B (Eukaryotic translation initiation factor 3 subunit B): enables, ISS

trehalose-phosphatase activity (molecular function, GO:0004805)
- gob-1 (Trehalose-phosphatase): enables, ISS

tubulin N-acetyltransferase activity (molecular function, GO:0019799)
- atat-2 (Alpha-tubulin N-acetyltransferase 2): enables, ISS

tubulin-glutamic acid ligase activity (molecular function, GO:0070740)
- ttll-4: enables, ISS

tyramine-beta hydroxylase activity (molecular function, GO:0004836)
- tbh-1 (Tyramine beta-hydroxylase): enables, ISS

ubiquinone binding (molecular function, GO:0048039)
- sdhb-1: enables, ISS
- sdhd-1: enables, ISS

ubiquitin protein ligase activity (molecular function, GO:0061630)
- CBG25264 (E3 ubiquitin-protein ligase listerin): enables, ISS
- rfp-1 (E3 ubiquitin-protein ligase bre-1): enables, ISS

voltage-gated calcium channel activity (molecular function, GO:0005245)
- unc-36 (Voltage-dependent calcium channel unc-36): enables, ISS

zinc ion binding (molecular function, GO:0008270)
- cep-1: enables, ISS

7-methylguanosine mRNA capping (biological process, GO:0006370)
- CBG12234: involved in, ISS
- CBG20907: involved in, ISS
- CBG20906: involved in, ISS

ATP metabolic process (biological process, GO:0046034)
- figl-1: involved in, ISS

D-amino acid catabolic process (biological process, GO:0019478)
- ddo-2: involved in, ISS

DNA replication (biological process, GO:0006260)
- tofu-6 (Embryonic developmental protein tofu-6): involved in, ISS
- rpa-1: involved in, ISS

DNA replication checkpoint signaling (biological process, GO:0000076)
- tipn-1 (Protein TIPIN homolog): involved in, ISS

G1/S transition of mitotic cell cycle (biological process, GO:0000082)
- cdk-8 (Cyclin-dependent kinase 8): involved in, ISS
- cye-1: involved in, ISS

GPI anchor biosynthetic process (biological process, GO:0006506)
- pgap-2 (Post-GPI attachment to proteins factor 2): involved in, ISS

GPI anchor remodelling (biological process, GO:0120574)
- pgap-2: involved in, ISS

L-aspartate catabolic process (biological process, GO:0006533)
- ddo-2: involved in, ISS

L-tyrosine catabolic process (biological process, GO:0006572)
- hpd-1: involved in, ISS

Mo-molybdopterin cofactor biosynthetic process (biological process, GO:0006777)
- CBG26118: involved in, ISS
- moc-3: involved in, ISS
- mocs-1: involved in, ISS

NAD+ metabolic process (biological process, GO:0019674)
- kmo-1: involved in, ISS

RNA polymerase I preinitiation complex assembly (biological process, GO:0001188)
- CBG15174: involved in, ISS

RNA splicing, via transesterification reactions (biological process, GO:0000375)
- dbr-1: involved in, ISS

Wnt signaling pathway (biological process, GO:0016055)
- mom-1: involved in, ISS

actin cytoskeleton organization (biological process, GO:0030036)
- ced-12: involved in, ISS
- ced-1 (Cell death abnormality protein 1): involved in, ISS
- ced-2: involved in, ISS

actin filament organization (biological process, GO:0007015)
- lev-11: involved in, ISS

activation of GTPase activity (biological process, GO:0090630)
- syd-1: involved in, ISS

apoptotic process (biological process, GO:0006915)
- ced-2: involved in, ISS
- dct-1: involved in, ISS
- ced-4 (Cell death protein 4): involved in, ISS

asymmetric cell division (biological process, GO:0008356)
- pop-1 (Protein pop-1): involved in, ISS
- apr-1 (APC-related protein 1): involved in, ISS

attachment of mitotic spindle microtubules to kinetochore (biological process, GO:0051315)
- ska-1: involved in, ISS

axon guidance (biological process, GO:0007411)
- axl-1: involved in, ISS

biological_process (biological process, GO:0008150)
- lin-14: involved in, ND
- bca-1: involved in, ND
- eif-3.G.1: involved in, ND
- glb-1: involved in, ND

carbohydrate derivative catabolic process (biological process, GO:1901136)
- gob-1: involved in, ISS

carbohydrate metabolic process (biological process, GO:0005975)
- hex-1: involved in, ISS
- cts-1: involved in, ISS

cardiolipin biosynthetic process (biological process, GO:0032049)
- CBG04116: involved in, ISS

cell cycle phase transition (biological process, GO:0044770)
- tipn-1: involved in, ISS

cell development (biological process, GO:0048468)
- axl-1: involved in, ISS

cell division (biological process, GO:0051301)
- tofu-6: involved in, ISS
- cdk-1: involved in, ISS

cell fate specification (biological process, GO:0001708)
- bar-1 (Beta-catenin/armadillo-related protein 1): involved in, ISS
- aha-1: involved in, ISS
- lin-25 (Protein lin-25): acts upstream of or within positive effect, ISS
- lin-28 (Protein lin-28): involved in, ISS

cell migration (biological process, GO:0016477)
- ced-12: involved in, ISS
- ced-2: involved in, ISS
- ced-5 (Protein CBR-CED-5): involved in, ISS PMID:9548255

cell projection organization (biological process, GO:0030030)
- syd-1: involved in, ISS

cellular homeostasis (biological process, GO:0019725)
- miro-1 (Mitochondrial Rho GTPase 1): involved in, ISS

cellular response to unfolded protein (biological process, GO:0034620)
- ced-1: involved in, ISS

chemical synaptic transmission (biological process, GO:0007268)
- lnp-1 (Endoplasmic reticulum junction formation protein lunapark-1): involved in, ISS
- unc-64 (Syntaxin-1A): involved in, ISS

cortical microtubule organization (biological process, GO:0043622)
- evl-20.1 (ADP-ribosylation factor-like protein 2): involved in, ISS

cytoskeletal rearrangement involved in phagocytosis, engulfment (biological process, GO:0060097)
- ced-12: involved in, ISS

dauer larval development (biological process, GO:0040024)
- age-1 (Phosphatidylinositol 3-kinase age-1): involved in, ISS

defense response to bacterium (biological process, GO:0042742)
- ced-1: involved in, ISS

dephosphorylation (biological process, GO:0016311)
- gob-1: involved in, ISS

determination of adult lifespan (biological process, GO:0008340)
- eat-2: involved in, ISS
- cep-1: involved in, ISS
- glod-4 (Glyoxalase 1): involved in, ISS
- dct-1: involved in, ISS
- cst-1: involved in, ISS
- wdr-23 (DDB1- and CUL4-associated factor 11 homolog): involved in, ISS

developmental process (biological process, GO:0032502)
- let-767 (Very-long-chain 3-oxooacyl-coA reductase let-767): involved in, ISS

digestion (biological process, GO:0007586)
- daao-1: involved in, ISS

dolichyl monophosphate biosynthetic process (biological process, GO:0043048)
- CBG09584: involved in, ISS

egg-laying behavior (biological process, GO:0018991)
- osm-8 (Protein CBG13008): involved in, ISS
- unc-36: involved in, ISS

electron transport chain (biological process, GO:0022900)
- cyc-2.1: involved in, ISS

embryo development ending in birth or egg hatching (biological process, GO:0009792)
- cpg-2.2: involved in, ISS
- rol-3 (Protein roller-3): involved in, ISS
- cpg-1: involved in, ISS
- wee-1.3: involved in, ISS
- ced-8 (Cell death abnormality protein 8): involved in, ISS
- evl-20.1: involved in, ISS
- spk-1: involved in, ISS
- lin-53: involved in, ISS
- vha-11 (V-type proton ATPase subunit C): involved in, ISS

embryonic morphogenesis (biological process, GO:0048598)
- apr-1: involved in, ISS
- vab-15 (Homeobox protein vab-15): involved in, ISS

endoderm development (biological process, GO:0007492)
- apr-1: involved in, ISS
- wrm-1: involved in, ISS

engulfment of apoptotic cell (biological process, GO:0043652)
- ced-12: involved in, ISS
- ced-1: involved in, ISS
- ced-2: involved in, ISS
- ced-5: involved in, ISS PMID:9548255

epidermal cell fate specification (biological process, GO:0009957)
- lin-41 (B box-type domain-containing protein): involved in, ISS

establishment of protein localization (biological process, GO:0045184)
- ced-1: involved in, ISS

establishment or maintenance of cell polarity (biological process, GO:0007163)
- pkc-3: involved in, ISS

execution phase of apoptosis (biological process, GO:0097194)
- ced-8: involved in, ISS

female genitalia development (biological process, GO:0030540)
- evl-20.1: involved in, ISS

female germ-line sex determination (biological process, GO:0019099)
- tra-1: involved in, TAS PMID:11250902

female somatic sex determination (biological process, GO:0019101)
- tra-1: involved in, TAS PMID:11250902

generation of precursor metabolites and energy (biological process, GO:0006091)
- ogdh-1: involved in, ISS

germ cell development (biological process, GO:0007281)
- osm-8: involved in, ISS

germ-line sex determination (biological process, GO:0018992)
- tra-2: involved in, IMP PMID:11250902

glycine biosynthetic process (biological process, GO:0006545)
- mel-32: involved in, TAS PMID:10216251

glycoprotein catabolic process (biological process, GO:0006516)
- png-1 (Peptide-N(4)-(N-acetyl-beta-glucosaminyl)asparagine amidase): involved in, ISS

gonad development (biological process, GO:0008406)
- pkc-3: involved in, ISS
- pfd-1 (Probable prefoldin subunit 1): involved in, ISS

gonad morphogenesis (biological process, GO:0035262)
- ced-12: involved in, ISS

heterochromatin organization (biological process, GO:0070828)
- osm-8: involved in, ISS

hormone metabolic process (biological process, GO:0042445)
- let-767: involved in, ISS

insulin receptor signaling pathway (biological process, GO:0008286)
- unc-64: involved in, ISS

intracellular protein localization (biological process, GO:0008104)
- ttx-7 (Inositol-1-monophosphatase): involved in, ISS

intraciliary transport (biological process, GO:0042073)
- dyf-1 (Tetratricopeptide repeat protein 30 homolog): involved in, ISS

intrinsic apoptotic signaling pathway in response to DNA damage by p53 class mediator (biological process, GO:0042771)
- cep-1: involved in, ISS

iron-sulfur cluster assembly (biological process, GO:0016226)
- nubp-1: involved in, ISS
- oxy-4 (Probable cytosolic Fe-S cluster assembly factor oxy-4): involved in, ISS

ketone body catabolic process (biological process, GO:0046952)
- hphd-1: involved in, ISS

locomotion (biological process, GO:0040011)
- rol-3: involved in, ISS
- unc-98 (Zinc finger protein unc-98): involved in, ISS
- unc-36: involved in, ISS
- unc-64: involved in, ISS
- lev-11: involved in, ISS
- unc-58 (Uncoordinated protein 58): involved in, ISS

locomotory behavior (biological process, GO:0007626)
- unc-98: involved in, ISS
- vab-15: involved in, ISS
- CBG23416: involved in, ISS

lysosomal lumen acidification (biological process, GO:0007042)
- vha-13 (V-type proton ATPase catalytic subunit A): involved in, ISS
- CBG10000 (V-type proton ATPase 16 kDa proteolipid subunit c 2): involved in, ISS
